autosomal dominant nonsyndromic deafness 90
Mus musculus, Alliance of Genome Resources disease annotations

An autosomal dominant nonsyndromic deafness that has material basis in heterozygous mutation in the MYO3A gene on chromosome 10p12.

Identifier: DOID:0070607
Synonyms: Deafness, autosomal dominant 90; DFNA90; HEARING LOSS, AUTOSOMAL DOMINANT 90
Parent terms: is a autosomal dominant nonsyndromic deafness
Evidence codes: IEA electronic annotation

Associated genes (1):
- Myo3a (myosin IIIA): implicated via orthology, IEA based on MYO3A (Hsa)
